Organism: Macaca mulatta
Source: Gene Ontology annotations
Aspect: biological process
Evidence codes: IBA biological aspect of ancestor; IEA electronic annotation

Genes annotated directly (2):
- FBLN5 (fibulin 5): involved in, IEA
- UNC13D (unc-13 homolog D): involved in, IBA

Further genes annotated to more specific terms (283):
A0A1D5QR40, A0A1D5RL51, A0A5F7ZGV6, A0A5F7ZN59, ABCA1, ABCA12, ABCB11, ABCB4, ACE, ADAM17, ADAM8, AGR2, ANO1, ANXA3, APOLD1, ARFGAP3, ARFGEF1, ARFGEF2, BDKRB2, BEST1, BLOC1S6, C1QTNF5, CADPS, CADPS2, CAVIN1,
CCL3, CCL5, CCL8, CCR1, CDK16, CEL, CHRM1, CHRM3, CHRM5, CLNK, COPS5, CORO1A, CPLX1, CPLX3, CPLX4, CRHBP, CRLF1, CSN2, CSN3, DOC2A, DOC2B, DOC2G, DRD2, DRD3, DRD4,
EDN1, EDN3, EDNRB, EFR3A, EQTN, ERBB4, ERP29, EXOC1, EXOC2, EXOC3, EXOC3L1, EXOC3L2, EXOC3L4, EXOC4, EXOC5, EXOC6, EXOC6B, EXOC7, EXOC8, F6VJJ8, FCER1A, FCER1G, FCGR3, FFAR4, FGF10,
FGF7, FGG, FOXB1, FOXD1, FSHB, FSHR, FURIN, GHRH, GJA1, GNAI1, GNAQ, GOLPH3, GPAT4, GPLD1, GRP, GSDMD, HNF1A, HNF1B, HPS6, HRH2, HTR4, INHBA, KCNK1, KCNQ1, KIT,
LACRT, LEP, LIN7A, LIN7B, LOC114675552, LOC114677063, LOC706599, LOC717517, MAFA, MIA2, MIA3, MON1A, MRGPRX2, MTTP, MYH10, MYH9, NAGPA, NAPA, NHERF1, NIBAN2, NKD2, NMUR2, NOS2, NR4A3, NXPE3,
OC90, OTOF, OXTR, PARK7, PCSK5, PCSK6, PDZD11, PLA2G12A, PLA2G12B, PLA2G1B, PLA2G2A, PLA2G2C, PLA2G2D, PLA2G2E, PLA2G2F, PLA2G3, PLA2G4A, PLA2G5, PLEK, PNPLA8, PORCN, PPFIA3, PPP3CB, PRF1, PRICKLE1,
PRKACA, PROCA1, PRRT2, PRSS12, PTPRN, PTPRN2, RAB10, RAB11A, RAB11B, RAB11FIP1, RAB11FIP2, RAB11FIP5, RAB12, RAB13, RAB15, RAB1A, RAB25, RAB26, RAB27A, RAB27B, RAB31, RAB3A, RAB3B, RAB3D, RAB40A,
RAB40AL, RAB40B, RAB40C, RAB44, RAB8A, RAB8B, RIMS1, RIMS2, RIMS3, RIMS4, RPH3A, RPH3AL, SACM1L, SCAMP1, SCAMP2, SCAMP3, SCAMP4, SCAMP5, SCN11A, SEL1L, SLC18A2, SLC22A16, SLC26A7, SLC30A8, SLC38A3,
SLC44A4, SLC4A9, SLC51A, SLC51B, SNAP23, SNAP25, SNAP29, SNAP47, SNAPIN, SNCA, SNRPA1, SNX19, SRC, STEAP2, STX11, STX17, STX19, STX1A, STX1B, STX2, STX3, STX4, STXBP1, STXBP2, STXBP3,
STXBP5, STXBP5L, SV2A, SVBP, SYCN, SYK, SYN1, SYN2, SYN3, SYNGR1, SYNGR2, SYNGR3, SYNGR4, SYT1, SYT11, SYT13, SYT2, SYT4, SYT5, SYT6, SYT7, SYT8, SYT9, SYTL1, SYTL2,
SYTL3, SYTL5, TANGO2, TANGO6, TBX3, TMED10, TMEM167A, TMEM63B, TMEM79, TNFAIP2, TPH1, TRAF3IP2, TRAPPC11, TSG101, TSPAN18, TSPAN6, TVP23A, TVP23B, TYRO3, UNC13A, UNC13B, UNC13C, VAMP2, VAMP7, VAMP8,
VIP, WASHC1, WASHC3, WIPF3, WLS, WNK4, ZBTB7B, ZP4

GO term: secretion
The controlled release of a substance by a cell or a tissue.
Identifier: GO:0046903
Parent terms: is a transport
Child terms with annotated genes: histamine secretion (2); peptide secretion (26); body fluid secretion (20); canalicular bile acid transport (1); icosanoid secretion (23); secretion by cell (235); secretion by tissue (13); acid secretion (10); surfactant secretion (1)
